Regulator (lncRNA or gene): LOC285194 (tumor suppressor candidate 7)
Species: Homo sapiens
Database: LncTarD

Negatively regulated targets (1):
- FLT1 (fms related receptor tyrosine kinase 1): Osteosarcoma, cell proliferation(-); PMID 20048075
